KIAA1467
Homo sapiens, Harmonizome dataset Pathway Commons Protein-Protein Interactions

KIAA1467.  (NCBI Entrez Gene Database, 57613)

Link: http://www.ncbi.nlm.nih.gov/gene/57613
Set type: interacting protein
Association: protein-protein associations from low-throughput or high-throughput protein-protein interaction data
Measurement: association by data aggregation

Genes (16):
BAG5 CACYBP DNAJA1 FRMD5 NRCAM NRF1 PRKAR1A PTGES3 RCN2 RPS17 TUBA1C UBC YWHAB YWHAG YWHAH YWHAQ
